MP:0000790 abnormal stratification in cerebral cortex
Mus musculus, Enrichr library MGI Mammalian Phenotype 2017

Set type: genes associated with a phenotype

Genes (29):
- Apc2 (APC regulator of WNT signaling pathway 2)
- Arhgap35 (Rho GTPase activating protein 35)
- Bicd2 (BICD cargo adaptor 2)
- Braf (B-Raf proto-oncogene, serine/threonine kinase)
- Cdk5 (cyclin dependent kinase 5)
- Cdk5r1 (cyclin dependent kinase 5, regulatory subunit 1)
- Clcn7 (chloride channel, voltage-sensitive 7)
- Dab1 (disabled 1)
- Fgf2 (fibroblast growth factor 2)
- Foxc1 (forkhead box C1)
- Fubp1 (far upstream element (FUSE) binding protein 1)
- Gli3 (GLI-Kruppel family member GLI3)
- Hspa5 (heat shock protein family A (Hsp70) member 5)
- Id4 (inhibitor of DNA binding 4)
- Kif2a (kinesin family member 2A)
- Lmnb1 (lamin B1)
- Lmnb2 (lamin B2)
- Pafah1b1 (platelet-activating factor acetylhydrolase, isoform 1b, subunit 1)
- Pex2 (peroxisomal biogenesis factor 2)
- Pomgnt1 (protein O-linked mannose beta 1,2-N-acetylglucosaminyltransferase)
- Psen1 (presenilin 1)
- Reln (reelin)
- Srrm4 (serine/arginine repetitive matrix 4)
- Suz12 (SUZ12 polycomb repressive complex 2 subunit)
- Top2b (topoisomerase (DNA) II beta)
- TP53BP2
- Ttl (tubulin tyrosine ligase)
- Usp22 (ubiquitin specific peptidase 22)
- Wdfy3 (WD repeat and FYVE domain containing 3)
